Organism: Rattus norvegicus
Source: Gene Ontology annotations
Aspect: biological process
Evidence codes: IEA electronic annotation; IEP expression pattern; IMP mutant phenotype; ISO sequence orthology

Genes annotated directly (6):
- Slc34a1 (solute carrier family 34 member 1): involved in, IEP PMID:10332085
- Plau (plasminogen activator, urokinase): involved in, IEP PMID:19137075
- Casp6 (caspase 6): involved in, ISO
- Casp3 (caspase 3): involved in, IEA; ISO
- Cpe (carboxypeptidase E): involved in, IMP PMID:25426952
- Casp7 (caspase 7): involved in, IEA; ISO

GO term: cellular response to staurosporine
Any process that results in a change in state or activity of a cell (in terms of movement, secretion, enzyme production, gene expression, etc.) as a result of a staurosporine stimulus.
Identifier: GO:0072734
Parent terms: is a cellular response to alkaloid; is a response to staurosporine
